Transcription factor: MYC (MYC proto-oncogene, bHLH transcription factor)
Species: Homo sapiens
Database: ChEA3 tissue library, urinary
Content: genes co-expressed with the factor in samples of this tissue

Co-expressed genes (300):
SLC1A5 KATNB1 SLC7A5P1 VARS1 IRAK1 YARS1 QSOX2 ADORA2B DDX31 WDR5 NCLN ALG3 CDCA4 RAD23A ADCY3 RUVBL2 ATF4 BOP1 OTX1 MARS1 MTHFD1L EPRS1 CTU2 SND1 ULBP3
NOP14 SIGMAR1 DDX21 TRABD TTLL12 SLC7A1 FTSJ1 ADA EIF3D IARS1 PYGL FARSA SLC6A15 ZBTB2 POLE3 IFRD2 NOC4L POLD1 MCM5 PRPF4 MTA2 NOB1 POLD2 DNMT1 MCM2
WNT10B MRGBP MTHFD2 PPA1 EIF4EBP1 XPO6 RUMY1 REXO4 SLC35F2 RNF126 ENTR1 EIF3B PRRT4 SHMT2 CCDC86 CPOX MTFR2 PUSL1 MCM4 KLF16 INCENP TMEM250 ZMYND19 IPO4 GMEB2
SNAPC4 RCC1 ADISSP ATAD3A PPAN-P2RY11 DDX39A TFDP1 CAD UTP14A PPAN DDX49 SARS1 UHRF1 WNT3A THOP1 TOP1MT ASIC1 GARS1 MCIDAS KLHL17 TRMT61A IMPDH1 EIF4G1 RGS19 NOLC1
EXOSC5 ICAM5 ZNF668 EIF3I NUP188 ARMC6 CDCA7 B4GALT2 PPP1R14B SRP9P1 AGAP3 CCDC85B YDJC STT3A EIF2B5 SF3A2 NDOR1 TMEM161A CEBPB ELK1 GTF3C5 RPN1 BORA LRP8 FARSB
NXPH4 PPRC1 MAP6D1 ACTR5 PES1 UCK2 POLRMT CTD-2135J3.4 ECE2 GPR75-ASB3 ERFE CDK2 RPP40 DPAGT1 TARS1 TCFL5 TCOF1 UBL4A CAMK2N2 ZNF581 MYBBP1A RPS3 PA2G4 DNAAF3 CDC45
NAT10 COLGALT1 NPAS1 SLC5A6 DPH2 MDH2 KMT5A IARS2 TMEM185B DDX54 FBXL6 UBE2T MICALL1 RACK1 PRMT1 PTDSS1 NOP2 PTBP1 KARS1 EIF5A MCMBP NOL6 BBC3 MAP7D3 TAF4B
TELO2 RAET1K YTHDF1 PRELID3B HNRNPA1P10 DLK2 PMPCA TOMM40 REEP4 LRRC59 DVL1 POP1 DPP9 PRIM1 UBE2S UBAC1 TIMM44 AC090945.1 TOPBP1 DAP3 IER5 PAQR4 LMNB2 DHX37 GEMIN8P4
MRPL37 CILP2 TRAP1 ATG9A TCP1 DCLRE1B NKX3-2 KRI1 YBX3 PRICKLE3 RUMY3 GMPS PRPF6 PLXNA1 CUL1 HEY1 CHRM4 ST6GALNAC4 TSSK6 MYBL2 PDSS1 TOX2 EBNA1BP2 KCTD5 PPM1G
RRS1 DKC1 CDT1 RUMY4 STIP1 NKRF PUS7 DDX27 RPL7A NR2C2AP PLK1 GNL2 PRR7 GATAD2A MTMR1 RUMY2 RAE1 RPL36 PRDM13 XPOT CHAF1A DCUN1D5 ABCF2 RPL18A STX1A
HDAC1 FUBP3 WDR3 GRK6 NAA50 PRMT5 WDR46 EFNA3 SLC1A3 PABPC4 RFC5 TEAD4 SAPCD2 SNRNP40 MTSS2 ZNF296 ASNS SSRP1 APRT SNRPB SMPD4 CSNK1G2 DDX12P TKT EEF1G
RPUSD1 TACC3 DTL RNF113A PRMT3 NCDN AAMP RPL18 NSUN5 IMP4 EIF2A NHP2 ORC1 DPY19L2P3 TPX2 ADRM1 PACSIN3 CLPB TEX19 NUP93 GART GEMIN5 USP39 IPPK DDX28
